Organism: Caenorhabditis elegans
Source: Gene Ontology annotations
Aspect: cellular component
Evidence codes: IBA biological aspect of ancestor

Genes annotated directly: part of, IBA (7):
- blos-2 (Biogenesis of lysosome-related organelles complex 1 subunit 2)
- blos-7 (BLOC-1-related complex subunit 6 C-terminal helix domain-containing protein)
- blos-8 (BLOC-1-related complex subunit 7)
- blos-9 (BLOC-1-related complex subunit 8 homolog)
- kxd-1 (KxDL domain-containing protein)
- sam-4 (BLOC-1-related complex subunit 5)
- Y73B6BL.289 (Biogenesis of lysosome-related organelles complex 1 subunit 2)

GO term: BORC complex
A protein complex that is involved in positioning of the lysosome within the cytoplasm and which is composed of BLOC1S1, BLOC1S2, BORCS5, BORCS6, BORCS7, BORCS8, KXD1 and SNAPIN. The BORC complex recruits ARL8 at the cytosolic face of lysosomes and couples them to microtubule plus-end-directed kinesin motors.
Identifier: GO:0099078
Parent terms: is a intracellular protein-containing complex
